Organism: Homo sapiens
Source: DisGeNET, all sources
Class: Neoplastic Process

Score below 0.1, mostly text-mined (8):
RUNX1, GATA2, CEBPA, CSF3, KMT2A, PSMA1, TRAF6, ARHGAP26

Disease: Myelodysplastic Syndrome Acute Myeloid Leukemia
UMLS: C4704767
